Organism: Xenopus laevis
Source: Alliance of Genome Resources disease annotations
Evidence codes: IEA electronic annotation

Associated genes (4):
- fut2.L (fucosyltransferase 2 (H blood group) L homeolog): implicated via orthology, IEA based on FUT2 (Hsa)
- gpx3.L (glutathione peroxidase 3 L homeolog): marker via orthology, IEA based on GPX3 (Hsa)
- gpx3.S (glutathione peroxidase 3 S homeolog): marker via orthology, IEA based on GPX3 (Hsa)
- fut2.S (fucosyltransferase 2 (H blood group) S homeolog): implicated via orthology, IEA based on FUT2 (Hsa)

Further genes annotated to more specific terms (6):
cblif.L prdx1.S tcn2.S prdx1.L tcn2.L mmachc.L

Disease: vitamin B12 deficiency
A vitamin metabolic disorder that results from low blood levels of vitamin B12.
Identifier: DOID:0050731
Synonyms: cobalamin deficiency; hypocobalaminemia; vitamin B12 deficiencies
Parent terms: is a vitamin metabolic disorder; is a Vitamin B Deficiency
Child terms with annotated genes: methylmalonic aciduria and homocystinuria type cblC (3); congenital intrinsic factor deficiency (1); transcobalamin II deficiency (2); pernicious anemia (1)
